# negative regulation of toll-like receptor 7 signaling pathway

Organism: Homo sapiens
Source: Gene Ontology annotations
Aspect: biological process
Evidence codes: IMP mutant phenotype

Any process that stops, prevents, or reduces the frequency, rate, or extent of toll-like receptor 7 signaling pathway.

Genes annotated directly (1):
- LILRA4 (leukocyte immunoglobulin like receptor A4): involved in, IMP PMID:16735691

Identifier: GO:0034156
Synonyms: negative regulation of TLR7 signaling pathway; negative regulation of toll-like receptor 7 signalling pathway
Parent terms: is a regulation of toll-like receptor 7 signaling pathway; is a negative regulation of cytoplasmic pattern recognition receptor signaling pathway
Regulates: negatively regulates toll-like receptor 7 signaling pathway
